Organism: Caenorhabditis elegans
Source: WormBase phenotype annotations

Genes whose perturbation gives this phenotype (17):
- rbx-1 (RING-box protein 1): (RNAi) WBPaper00037867
- rpn-10 (26S proteasome non-ATPase regulatory subunit 4): (allele) WBPaper00028730
- mom-1 (Protein-serine O-palmitoleoyltransferase porcupine): (allele) WBPaper00002871
- pry-1 (Axin-like protein pry-1): (allele) WBPaper00003383
- unc-47 (Vesicular GABA transporter): (allele) WB:WBVar00143102
- sod-5 (Superoxide dismutase): (RNAi) WBPaper00036151
- vab-1 (Ephrin receptor 1): (RNAi) WBPaper00036151
- tax-6 (Serine/threonine-protein phosphatase 2B catalytic subunit): (allele) WBPaper00033168
- egl-15 (Myoblast growth factor receptor egl-15;receptor protein-tyrosine kinase): (allele) WBPaper00006119
- W03C9.5 (PTK2): (RNAi) WBPaper00040387
- rab-7 (Ras-related protein Rab-7a): (RNAi) WBPaper00040387
- mrpl-9 (Large ribosomal subunit protein bL9m): (allele) WBPaper00028730
- top-3A (DNA topoisomerase 3): (RNAi) WBPaper00013454
- met-2 (Histone-lysine N-methyltransferase met-2): (RNAi) WBPaper00040176
- sod-1 (Superoxide dismutase): (RNAi) WBPaper00036151
- clr-1 (Receptor-type tyrosine-protein phosphatase;protein-tyrosine-phosphatase): (allele) WBPaper00006119
- skr-1 (Skp1-related protein): (RNAi) WBPaper00041144

Phenotype: antibody staining increased
Any variation that results in an increase in the characteristic expression of a gene product, as detected by antibody staining, compared to control animals.
Identifier: WBPhenotype:0000426
Parent terms: is a antibody staining variant
